Organism: Homo sapiens
Source: Harmonizome dataset GeneRIF Biological Term Annotations
Set type: biological term
Association: gene-biological term associations from literature-supported statements describing functions of genes
Measurement: association by literature curation

Genes (190):
ADAR, NACC1, TCF4, POT1, RGS7BP, KIF2C, MASP1, BCL3, ATF2, ADAM10, NRG1, TAL1, IL23A, CASP8, YWHAZ, TLR1, NR1H2, NR1I3, LMO2, NFKB1, HLA-DRB1, CRYBA1, GHR, RXRA, FLT1,
GPHA2, ERBB2, SREBF2, EGFR, CENPS, CEBPA, CDKN1A, MYC, TLR6, MAX, PIAS2, FLT4, DGCR8, SREBF1, GPHB5, AHR, CYSLTR1, ADARB1, TNPO1, TUBB2B, PDGFB, JUNB, CALCRL, ACTN1, RGS7,
IFNB1, GTF2IRD2, MYOD1, EGF, TBCD, HMGA2, ARR3, CEBPB, TWIST1, SSH1, MASP2, ABCG5, IPO13, CD86, MAP1A, TGFB1, ELSPBP1, TSHR, STK39, CCR5, AVPR1B, IL12B, NFE2L2, MAD1L1, TFR2,
LDB1, TP53, CXCR3, THRB, LHCGR, HMG20A, TAF5L, SERPINE1, ERBB3, VDAC1, BDKRB1, PDGFA, PIK3CG, CHRM3, CYSLTR2, KRT16, CXCR1, MAF, SRP68, IL6ST, HMG20B, SP1, OXSR1, BCL2L1, MID1,
G0S2, GDF9, LAMA4, ARNT, HERPUD1, HAND2, KRT6A, VDR, MAP3K8, IRF3, BDKRB2, MXI1, CXCR2, MAPT, GFAP, GFER, ESR2, ADIPOR2, NAT8, TNFRSF10A, PRLR, CNOT1, SMAD3, IFT57, CHRM2,
TLR2, FOXP2, CHRM1, CCR2, TGFBR2, MSH5, ADRB2, P2RY2, STRA13, SPTAN1, KDR, FOSB, CLTA, TCF12, FABP4, TGFBR1, SOD1, LTB, NR1H3, HLA-DQA1, HIF1A, AGTR1, CD3G, CDKN2A, PSMB9,
CXCR4, JAKMIP1, HLA-DQB1, ABCG8, ETS1, KIF11, ACTN4, FANCM, ADRB1, CRHR1, NLGN3, NAT8B, CD3D, UBP1, TFRC, GNB5, IPO5, RARA, IL12A, RARB, SRP72, TGFB3, APLNR, ACD, RAB5A,
NR0B2, BCL6, ESR1, NR0B1, H4C16, IRF7, TCF3, MAP1B, NCOR1, JUN, MIR142, HIP1, JUND, TNF, FECH

Gene set: heterodimers
